Gene set: KEGG_RNA_POLYMERASE
Species: Homo sapiens
Database: MSigDB 2026.2.Hs, KEGG legacy pathways
Description: RNA polymerase
Exact source: hsa03020

Members (29):
POLR1A, POLR1B, POLR1C, POLR1D, POLR1E, POLR1H, POLR2A, POLR2B, POLR2C, POLR2D, POLR2E, POLR2F, POLR2G, POLR2H, POLR2I, POLR2J, POLR2J2, POLR2J3, POLR2K, POLR2L, POLR3A, POLR3B, POLR3C, POLR3D, POLR3F,
POLR3G, POLR3GL, POLR3H, POLR3K
